KLF4 (KLF transcription factor 4) (part 4 of 6)
Homo sapiens, UniBind robust binding sites

Method: ChIP-seq peaks with a well-placed motif match, within 1000 bases of a transcription start site; from most of the collection's experiments

Genes with a site, most supported first, continued:
ENSG00000229747, AC104461.1, LOC124900414, CAMSAP2, KIF21B, AL358473.1, LAD1, AC119427.1, CSRP1, CSRP1-AS1, ENSG00000223396, NAV1, RNPEP, PTPRVP, LGR6, RABIF, TMEM183A, CHI3L1, ENSG00000288925, OPTC, ZC3H11A, ZBED6, LINC00303, GOLT1A, ENSG00000226330,
AL512306.3, NUAK2, MIR135B, RAB29, AC119673.1, SLC41A1, ENSG00000286619, PM20D1, IKBKE, AC244034.2, MAPKAPK2, IL20, PFKFB2, YOD1, CR2, CR1L, CD46P1, CD34, AC092810.3, LINC01696, MIR205, HSD11B1-AS1, HHAT, LINC00467, ENSG00000287033,
NTRAS, LPGAT1, LPGAT1-AS1, NENF, LOC105372906, ATF3, AL590648.2, ANGEL2, RPS6KC1, CENPF, KCTD3, GPATCH2, SPATA17, LYPLAL1, LYPLAL1-DT, EPRS1, RAB3GAP2, MARK1, MTARC2, ENSG00000226211, LINC02257, AL356108.1, TLR5, LOC124904522, AL359979.1,
CAPN8, CAPN2, NVL, WDR26, ENSG00000229400, ENSG00000286719, ENAH, ENSG00000289602, AC099066.1, EPHX1, LEFTY1, PYCR2, ENSG00000255835, H3-3A, ENSG00000272562, LINC01703, MIXL1, PSEN2, ENSG00000288674, COQ8A, RNA5SP77, ZNF678, JMJD4, SNAP47, C1orf35,
GJC2, LOC124904535, ENSG00000270110, MIR6742, TRIM11, AL139288.1, ENSG00000183929, RHOU, RAB4A, RAB4A-AS1, CCSAP, ENSG00000288862, RN7SKP276, ENSG00000230331, PGBD5, LOC124904544, C1orf198, ENSG00000223393, TTC13, ARV1, MIR1182, FAM89A, DISC1, AL353052.2, ENSG00000224436,
RN7SL299P, PCNX2, LOC124904553, MIR4671, ENSG00000282097, AL732292.2, RBM34, ENSG00000289114, ARID4B, GGPS1, ENSG00000227962, B3GALNT2, LYST, ERO1B, HEATR1, ACTN2, MTR, AL359918.2, RNU5F-8P, RGS7, LOC124904601, AL359764.2, FH, OPN3, CHML,
EXO1, ENSG00000288723, COX20, BX323046.2, RNU6-947P, KIF26B-AS1, ZNF695, ZNF670-ZNF695, ZNF670, ZNF669, FGFR3P6, ENSG00000290683, ZNF496, SH3BP5L, MIR3124, ZMYND11, MIR5699, AL157709.1, LARP4B-DT, GTPBP4, AL359878.1, WDR37, IDI1, AL139280.2, AL513303.1,
AC022535.3, LINC00705, MANCR, AKR1E2, CALML5, ENSG00000205488, LOC105376381, ENSG00000242147, IL15RA, RBM17, LINC00707, ENSG00000285988, PROSER2, SEC61A2, OPTN, CCDC3, ENSG00000289266, MCM10, SEPHS1, ENSG00000289585, PRPF18, ENSG00000235410, FRMD4A, FAM107B, SUV39H2,
ENSG00000272853, DCLRE1C, RPP38, RPP38-DT, PPIAP30, MINDY3, HACD1, ARL5B, NEBL, ENSG00000231920, SKIDA1, ARMC3, RNA5SP304, MSRB2, ENSG00000286924, C10orf67, C10orf67-AS1, PRTFDC1, AL512598.1, ENSG00000285859, LINC01516, APBB1IP, ANKRD26, AL160291.1, RAB18,
SVIL-AS1, LOC105376473, LOC124902571, JCAD, RN7SL241P, MAP3K8, ENSG00000289874, AL590068.1, ENSG00000289412, ARHGAP12, EPC1, ENSG00000233825, ENSG00000228816, MTND4LP11, LINC00838, MIR3611, CREM, AL392046.1, MIR4683, ENSG00000287528, ENSG00000288893, NAMPTP1, ZNF33A, ENSG00000224761, ENSG00000290887,
ENSG00000259869, BMS1, LINC02633, ENSG00000285712, FXYD4, ZNF239, ZNF485, CAP1P2, RASSF4, TMEM72-AS1, AL353801.3, DEPP1, ZFAND4, MSMB, MAPK8, AC068898.1, AC060234.3, DRGX, AL138760.1, ERCC6, C10orf53, OGDHL, WASHC2A, WASHC2EP, CSTF2T,
DKK1, PRKG1-AS1, ENSG00000285958, IPMK, AC016396.2, UBE2D1, FAM13C, CCDC6, ANK3, ENSG00000254271, CDK1, CABCOCO1, ADO, EGR2, ENSG00000289487, JMJD1C, JMJD1C-AS1, HNRNPH3, PBLD, TET1, CCAR1, LOC101928994, ENSG00000235645, COL13A1, TYSND1,
ENSG00000232142, PPA1, PRF1, PCBD1, UNC5B-AS1, VSIR, RNU7-38P, ASCC1, ANAPC16, RNU6-805P, P4HA1, ECD, FAM149B1, AL512656.1, AC073389.1, SYNPO2L, CHCHD1, ENSG00000288823, ZSWIM8, DUSP13B, AC010997.3, ZNF503-AS2, ZNF503, ENSG00000279814, ENSG00000278992,
RNA5SP321, AC010163.2, AC012560.1, ZMIZ1, AL512662.2, TMEM254, ENSG00000230091, LINC00857, MAT1A, PRXL2A, TSPAN14, ENSG00000226659, GHITM, AL603756.1, GPR15LG, CCSER2, ENSG00000278333, GRID1-AS2, RN7SKP238, LOC124902473, SNCG, ADIRF, RN7SL78P, LIPN, ANKRD22,
ACTA2-AS1, ENSG00000275693, CH25H, IFIT1, IFIT5, ENSG00000280560, HECTD2, PPP1R3C, BTAF1, CPEB3, MARCHF5, ENSG00000225118, CYP2C18, PAWRP1, PDLIM1, TCTN3, CC2D2B, ZNF518A, AC021037.1, BLNK, TM9SF3, LCOR, ARHGAP19, ARHGAP19-SLIT1, FRAT1,
RRP12, AL355490.2, PGAM1, ZDHHC16, EXOSC1, PI4K2A, CRTAC1, HPS1, HPS1-AS1, ENSG00000289758, GOT1, GOT1-DT, COX15, CUTC, ENSG00000285932, ABCC2, DNMBP, ERLIN1, CWF19L1, SCD, ENSG00000231188, NDUFB8, ENSG00000255339, HIF1AN, PAX2,
SLF2, AL138762.1, AL133215.1, KAZALD1-DT, FBXW4, AC010789.2, FGF8, KCNIP2, ARMH3, LDB1, ELOVL3, PSD, FBXL15, C10orf95-AS1, C10orf95, SLC68A1, AL121928.1, TRIM8, NT5C2, INA, CALHM3, COL17A1, SFR1, MIR609, CFAP43,
AL731574.1, ADD3, AL360182.2, SMNDC1, PDCD4, ENSG00000203497, MIR548E, GPAM, TCF7L2, NHLRC2, DCLRE1A, AFAP1L2, FHIP2A, PNLIPRP3, LINC00867, PRLHR, CACUL1, EIF3A, ENSG00000289126, SFXN4, GRK5, RGS10, ENSG00000234569, ENSG00000227307, ATE1,
ENSG00000226864, ENSG00000273767, NSMCE4A, AC063960.1, LINC02641, OAT, ABRAXAS2, AL731577.2, ENSG00000289280, BCCIP, UROS, ENSG00000287326, FOXI2, ENSG00000279725, PTPRE, MGMT, GLRX3, ENSG00000230098, ENSG00000224758, ENSG00000232903, LINC01168, VENTX, CALY, AL360181.1, ENSG00000254536,
SIRT3, PSMD13, IFITM1, AC136475.9, ANO9, MIR210, MIR210HG, TALDO1, SLC25A22, RPLP2, CHID1, TOLLIP, ENSG00000287935, MOB2, CTSD, ENSG00000230834, ENSG00000230980, ENSG00000230080, SYT8, AC051649.1, IGF2, INS, ASCL2, LOC105376520, CDKN1C,
NAP1L4, OSBPL5, MRGPRG-AS1, MRGPRE, NUP98, PGAP2, RHOG, TRIM21, ENSG00000291144, TRIM68, OR51S1, HBB, TRIM5, LOC124902623, RRP8, ILK, AC091564.2, DCHS1, MRPL17, SYT9-AS1, LMO1, DENND2B, TMEM9B, ENSG00000254860, MIR5691,
AC079296.2, DENND5A, TMEM41B, SWAP70, SBF2-AS1, AC011092.3, RNF141, IRAG1-AS1, LOC101928053, ZBED5, ZBED5-AS1, LOC124902629, ENSG00000289919, ENSG00000255123, KC877392.1, GALNT18, ENSG00000286959, AC124276.1, BMAL1, ENSG00000255401, PTH, LINC02545, PSMA1, ENSG00000256206, AC009869.1,
RPS13, PIK3C2A, NUCB2, LINC02729, SERGEF, TPH1, SAAL1, ENSG00000255254, TSG101, ENSG00000289499, ENSG00000256282, TMEM86A, ENSG00000254966, MRGPRX7P, MRGPRX10P, NAV2, ENSG00000279266, SLC17A6, SLC17A6-DT, LOC100131557, ANO3, MUC15, BDNF-AS, BDNF, ARL14EP,
ARL14EP-DT, DNAJC24, DCDC1, RCN1, PRRG4, DEPDC7, AL049629.1, AC113192.3, NAT10, ABTB2, EHF, SLC1A2-AS1, FJX1, AC090692.3, LDLRAD3, AC009656.1, RAG2, AC021713.1, API5, AC068205.2, HSD17B12, EXT2, ALX4, CD82, MIR7154,
LOC100507384, MAPK8IP1, PEX16, AC116021.1, DGKZ, CHRM4, MIR3160-1, MIR3160-2, AMBRA1, PTPMT1, FAM180B, FNBP4, ENSG00000274150, APLNR, SSRP1, P2RX3, AP002893.1, RN7SL605P, MIR130AHG, BTBD18, LPXN, ZFP91, CNTF, GLYAT, ENSG00000289621,
GLYATL1-AS1, ENSG00000288788, FAM111A-DT, LOC100422399, DTX4, MPEG1, RN7SL435P, LINC02739, OSBP, OR10Y1P, TCN1, MS4A14, CCDC86, AP000777.2, RNU6-933P, LINC02954, VPS37C, VWCE, ENSG00000279246, RAB3IL1, AP003064.1, AP001363.1, ROM1, EML3, GANAB,
BSCL2, TTC9C, HNRNPUL2, HNRNPUL2-BSCL2, ZBTB3, RNU6-118P, CHRM1, LGALS12, RCOR2, NAA40, FLRT1, AP000721.2, MACROD1, DNAJC4, PLCB3, KCNK4, KCNK4-CATSPERZ, MIR7155, ENSG00000289058, RASGRP2, SF1, ENSG00000269038, MEN1, EHD1, GPHA2,
MAJIN, SAC3D1, NAALADL1, TM7SF2, AP003068.1, AP000944.1, FRMD8, ENSG00000277599, FAUP4, SIPA1, RELA, RELA-DT, RNASEH2C, AP5B1, OVOL1, OVOL1-AS1, CCDC85B, CST6, GAL3ST3, SF3B2, PACS1, YIF1A, RIN1, AP001107.5, DPP3,
ENSG00000255517, ZDHHC24, ACTN3, RBM4, RBM4B, SPTBN2, TOP6BL, MIR6860, RHOD, AP001885.2, RN7SKP239, RAD9A, PPP1CA, RPS6KB2, CORO1B, TMEM134, AIP, CDK2AP2, ENSG00000289343, NDUFV1, NDUFV1-DT, ALDH3B2, NDUFS8, GLTC1, ENSG00000289908,
CHKA, ENSG00000255236, LRP5, PPP6R3, GAL, TESMIN, IGHMBP2, MRPL21, MRGPRF, MRGPRF-AS1, MIR3164, ENSG00000255606, LINC02747, FGF19, ANO1, AP003555.2, AP000879.2, PPFIA1, ENSG00000289074, DHCR7, DHCR7-DT, NUMA1-AS1, NUMA1, LRRC51, LRTOMT,
ENSG00000256518, AP002892.2, LINC01537, MIR139, RNU7-105P, STARD10, FCHSD2, ENSG00000256347, PLEKHB1, ENSG00000256098, RNF169, SLCO2B1, ENSG00000255136, TPBGL, MIR326, ARRB1, MAP6, WNT11, GVQW3, LRRC32-AS1, AP001189.3, INTS4, NDUFC2, NDUFC2-KCTD14, ENSG00000288853,
NARS2, DDIAS, ANKRD42, ANKRD42-DT, ENSG00000255311, EED, ENSG00000288809, HIKESHI, RAB38, CTSC, LOC101929174, EEF1A1P49, ENSG00000278892, ENSG00000250519, CWC15, SESN3, RNA5SP346, ARHGAP42, ARHGAP42-AS1, CFAP300, ENSG00000270868, ENSG00000254569, CASP4, CASP1P2, ALKBH8,
POGLUT3, AP003027.1, ZC3H12C, FDX1, POU2AF3, HOATZ, PPP2R1B, ALG9, CFAP68, FDXACB1, ENSG00000258529, PIH1D2, NKAPD1, TEX12, BCO2, PTS, ENSG00000288070, NCAM1-AS2, DRD2, USP28, LOC101928940, REXO2, NXPE1, NXPE2, ENSG00000246100,
ZPR1, SIDT2, FXYD6, TMPRSS13, TMPRSS4, ENSG00000255163, IFT46, PHLDB1, DDX6, AP004609.3, HYOU1, AP003392.4, VPS11, LOC124902769, HMBS, H2AX, DRC12, MCAM, LOC124900316, ENSG00000245385, ENSG00000289553, NECTIN1, ENSG00000254854, ENSG00000288047, LOC107984399,
OAF, POU2F3, 7SK, GRIK4, RNU6-592P, UBASH3B, AP002762.2, CRTAM, ENSG00000213184, GRAMD1B, OR10S1, ENSG00000254976, ENSG00000255045, ENSG00000254943, ROBO4, SLC37A2, TMEM218, ENSG00000289631, AP001007.2, AP001007.3, CDON, RPL35AP26, TIRAP, GSEC, ENSG00000254607,
KIRREL3, LINC02725, MIR6090, FLI1, LOC101929538, BARX2, AP003500.1, ENSG00000255188, NFRKB, PRDM10, PRDM10-DT, ST14, ADAMTS15, LINC02873, SNX19, AP002856.2, LINC02731, AP000911.1, GLB1L3, LINC02706, CCDC77, RNU7-103P, AC006205.1, NINJ2-AS1, MIR3649,
ADIPOR2, ENSG00000151067, CACNA1C-AS4, AC005293.1, ENSG00000256271, FKBP4, ENSG00000256030, ITFG2-AS1, ITFG2, ENSG00000258325, FOXM1, RHNO1, TULP3, TEAD4, TSPAN9-IT1, PRMT8, FERRY3, RAD51AP1, AKAP3, NDUFA9, ENSG00000255639, GALNT8, AC006063.4, NTF3, CD9,
TAPBPL, CD27-AS1, ENSG00000255966, IFFO1, NOP2, CHD4, ACRBP, ENO2, MIR141, MIR200C, EMG1, PHB2, ENSG00000290146, LPCAT3, C1S, C1RL, C1RL-AS1, RBP5, PEX5, AC018653.1, GDF3, NANOG, ENSG00000176654, SLC2A3, RIMKLB,
RPSAP51, A2ML1, LINC00612, A2M-AS1, LINC02367, AC009533.3, AC009533.4, LINC02617, ETV6, MANSC1, AC008115.1, DDX47, GPRC5D, GPRC5D-AS1, RNA5SP353, PLBD1, PLBD1-AS1, PTPRO, ENSG00000256627, STRAP, PIK3C2G, AEBP2, LDHB, ENSG00000285854, ST8SIA1,
ETNK1, ETNK1-DT, LINC02955, SOX5, IRAG2, DNAI7, ETFRF1, AC092794.1, RASSF8, RASSF8-AS1, AC022509.3, SSPN, BMAL2, KLHL42, MANSC4, AC009511.2, PTHLH, AC009320.1, RNA5SP356, ENSG00000284682, IPO8, AC012673.1, ENSG00000226472, ENSG00000290531, ENSG00000256984,
DENND5B, BICD1, BICD1-AS1, DNM1L, ALG10, ALG10B, ENSG00000257718, PDZRN4, AC090630.1, PPHLN1, ZCRB1, AC012038.1, PUS7L, IRAK4, TMEM117, DBX2, ENSG00000257319, ENSG00000278896, SLC38A4, AMIGO2, PCED1B, RPAP3, ENSG00000257433, ENDOU, AC004241.4,
AC004466.2, HDAC7, VDR, ASB8, ENSG00000269514, MIR4701, ADCY6, DDX23, RND1, LMBR1L, TROAP, FMNL3, COX14, AC074032.1, AC008147.1, ENSG00000257531, MIR1293, LIMA1, ATF1, ENSG00000271621, LETMD1, TFCP2, POU6F1, DAZAP2, BIN2,
CELA1, KRT80, ENSG00000257137, LINC00592, KRT86, KRT6B, KRT6C, KRT6A, KRT1, KRT4, ENSG00000257389, KRT78, TNS2, CSAD, ZNF740, ITGB7, ESPL1, MYG1, MYG1-AS1, PRR13, ENSG00000257379, ENSG00000273658, PCBP2-OT1, ATF7-AS1, LINC03233,
HOXC13, ENSG00000274817, ENSG00000277129, HOXC9, HOXC-AS1, ENSG00000289154, COPZ1, ENSG00000289854, ENSG00000257477, AC079310.1, AC027287.2, OR6U2P, RDH5, CD63, CD63-AS1, DGKA, AC025162.1, SUOX, IKZF4, RPS26, AC034102.3, ESYT1, RNF41, PAN2, TIMELESS,
GLS2, ENSG00000285528, SDR9C7, ACKR5, SLC26A10P, B4GALNT1, MARCHF9, TSFM, AVIL, LOC100506869, LRIG3-DT, MON2, RXYLT1, LOC100419700, KICS2, ENSG00000243024, AC135895.1, LEMD3, LOC124902953, AC026124.1, ENSG00000255866, LOC105369187, TMBIM4, ENSG00000228144, IRAK3,
HELB, LINC02420, IFNG, SAXO6, RAP1B, ENSG00000289173, RNU7-4P, CPM, YEATS4, CCT2, MIR3913-1, MIR3913-2, RAB3IP-DT, KCNMB4, ZFC3H1, THAP2, TBC1D15, AC090109.1, ATXN7L3B, AC025257.1, PHLDA1, NAP1L1, BBS10, ENSG00000257894, AC027288.1,
ENSG00000258048, MYF5, AC091214.1, TMTC2, RNU6-977P, LOC101059974, LOC100129589, RASSF9, KITLG, LOC105369885, POC1B-GALNT4, LINC00615, DCN, BTG1, ENSG00000245904, ENSG00000270506, AC138123.1, UBE2N, CRADD, CEP83, CEP83-DT, MIR5700, NR2C1, VEZT, FGD6,
METAP2, AMDHD1, CCDC38, CDK17, NEDD1, TMPO, TMPO-AS1, SLC25A3, ANKS1B, AC078916.1, BLTP3B-DT, GAS2L3, CHPT1, RNU6-101P, ENSG00000258230, RNA5SP368, GNPTAB, RPL9P24, WASHC3, IGF1, AC026108.1, ENSG00000257415, AC084364.3, TDG, ENSG00000288744,
NFYB, TXNRD1, TXNRD1-AS1, EID3, SLC41A2, ENSG00000277715, TCP11L2, TMEM263, TMEM263-DT, CRY1, AC078929.1, ABTB3, ENSG00000289344, AC126177.3, FICD, LINC01498, ISCU, SELPLG, LOC124900333, ENSG00000280110, AC007637.1, MVK, MMAB, TCHP, AC084876.1,
GIT2, ANKRD13A, ENSG00000280426, ENSG00000279360, ATP2A2, ENSG00000289311, GPN3, FAM216A, PPTC7, HVCN1, PPP1CC, PHETA1, LINC02356, BRAP, ACAD10, MAPKAPK5, MAPKAPK5-AS1, ENSG00000292259, NAA25, RPH3A, OAS1, OAS3, SLC8B1, RBM19, ENSG00000257476,
TBX5, TBX5-AS1, ENSG00000255830, TBX3, LOC124900329, AC078880.4, ENSG00000257407, MED13L, MIR4472-2, LINC00173, ENSG00000290033, HRK, FBXO21, PEBP1, SRRM4, LOC105370024, CIT, RPLP0, PXN-AS1, RNU4-1, RNU4-2, COX6A1, ENSG00000111780, TRIAP1, GATC,
RNF10, LOC128071547, AC069234.2, UNC119B, ACADS, SPPL3, ENSG00000286493, P2RX4, CAMKK2, MIR7107, KDM2B, ENSG00000256742, TMEM120B, RNU7-170P, CFAP251, LINC02985, CLIP1, ENSG00000289831, ZCCHC8, AC127002.2, HIP1R, VPS37B, PITPNM2, KMT5A, RILPL2,
SNRNP35, AC145423.3, RILPL1, DDX55, DNAH10, ENSG00000178882, ENSG00000279087, ENSG00000280117, AC122688.5, TMEM132B, ENSG00000255595, ENSG00000286386, ENSG00000256502, AC140118.2, ENSG00000280319, ULK1, ENSG00000255992, NOC4L, DDX51, AC138466.1, ENSG00000256943, MIR6763, ENSG00000280311, PXMP2, POLE,
ENSG00000256632, CHFR, ENSG00000236617, ZNF84, ZNF84-DT, ZNF891, ZNF10, ENSG00000256825, ZNF268, GJA3, GJB6, CRYL1, IFT88, LOC105370103, ENSG00000279135, SKA3, MRPL57, FGF9, ENSG00000289860, LOC124903134, SACS, MIR2276, RNF17, LSP1P1, ENSG00000276958,
NUP58, AL590787.1, ATP8A2, SHISA2, CDK8, AL159978.1, GPR12, RPL21, ENSG00000234772, ENSG00000275294, RASL11A, CDX2, ENSG00000261485, MTUS2, ENSG00000236258, LINC00426, ENSG00000225039, UBE2L5, ENSG00000237879, ENSG00000277319, AL138708.1, N4BP2L1, N4BP2L2, PDS5B, NBEA,
CCDC169, CCDC169-SOHLH2, SPART, ENSG00000215486, RFXAP, SUPT20H, UFM1, LINC00571, ENSG00000229437, COG6, ENSG00000230710, SUGT1P3, KBTBD7, RGCC, AKAP11, TNFSF11, EPSTI1, ENSG00000226519, SMIM2-AS1, NUFIP1, GPALPP1, SLC25A30, ENSG00000251015, LRCH1, ESD,
MED4, LINC00462, FNDC3A, AL161421.1, CDADC1, ENSG00000288743, TRIM13, MIR3613, ENSG00000273541, RNASEH2B, ENSG00000233672, FAM124A, ENSG00000278630, AL354821.1, ENSG00000288765, PCDH9, KLF12, RN7SL571P, CLN5, ENSG00000283208, SCEL, SLAIN1, EDNRB, NDFIP2, NDFIP2-AS1,
ENSG00000261666, UGGT2, IPO5, ENSG00000260992, UBAC2, UBAC2-AS1, AL137139.2, LINC00554, PCCA, ENSG00000274605, FGF14, ERCC5, ENSG00000289454, AL445649.1, ABHD13, LIG4, AL161431.1, ENSG00000229792, AL162497.1, NAXD, NAXD-AS1, PRECSIT, ENSG00000290808, ENSG00000225870, AL353704.1,
TEX29, ENSG00000289354, PROZ, PCID2, CUL4A, GRTP1, ADPRHL1, DCUN1D2, SLC9D1, GAS6, GAS6-DT, LINC00454, LINC00452, UPF3A, TTC5, AL356019.1, SNORA79B, AL355075.1, RNA5SP382, OSGEP, APEX1, RNASE11, RNASE11-AS1, RNASE12, RPS26P9,
RNASE1, SLC39A2, LOC101929718, ARHGEF40, ZNF219, HNRNPC, ENSG00000258870, TOX4, RAB2B, METTL3, TRAV22, TRAV27, TRAJ57, TRAJ56, TRD-AS1, TRAJ42, TRAJ41, TRAJ8, TRAJ7, ENSG00000259003, ENSG00000259054, MRPL52, RBM23, ENSG00000237054, PRMT5,
PRMT5-DT, ENSG00000280129, PSMB5, ACIN1, C14orf119, CEBPE, SLC7A8, RNU6-1046P, PPP1R3E, PABPN1, MYH7, THTPA, AP1G2-AS1, DHRS4L1, CARMIL3, EMC9, ENSG00000259522, GMPR2, NEDD8, NEDD8-MDP1, LTB4R, RIPK3, ENSG00000258657, LINC02282, HECTD1,
DTD2, ENSG00000203546, ENSG00000258474, ZFAND2AP2, ENSG00000290393, ENSG00000258655, RNU6-7, AL161665.2, ENSG00000280281, EAPP, CFL2, BAZ1A-AS1, BAZ1A, ENSG00000151327, MBIP, AL132857.1, NKX2-8, SLC25A21, MIPOL1, AL392023.1, FBXO33, LRFN5, KLHL28, TOGARAM1, PRPF39,
PRPF39-DT, FKBP3, FANCM, RPL10L, ENSG00000289195, POLE2, KLHDC2, RN7SL2, AL627171.1, ENSG00000282885, ARF6, MIR6076, SOS2, CDKL1, AL359397.1, SAV1, ENSG00000289866, TMX1, ENSG00000258955, FRMD6, ENSG00000258537, RTRAF, NID2, ERO1A, GNPNAT1,
GNPNAT1-DT, ENSG00000258802, AL352979.4, ENSG00000258503, DDHD1, DDHD1-DT, AL365295.2, AL365295.1, MIR5580, BMP4, GCH1, SOCS4, WDHD1, LGALS3, DLGAP5, FBXO34, FBXO34-AS1, ATG14, LINC00520, PELI2, AL138995.1, ARMH4, PSMA3, AL139021.1, DAAM1,
CCDC175, PPM1A, LOC101927702, SIX1, SIX4, CDC50B, PRKCH, PRKCH-AS1, LINC03033, LINC01303, HIF1A, ENSG00000258777, AL049871.1, WDR89, LOC105370532, SYNE2, MIR548H1, ESR2, AL161756.1, HSPA2-AS1, HSPA2, PLEKHG3, SPTB, ENSG00000288779, FUT8,
ENSG00000276116, PALS1, PLEK2, PIGH, RDH11, ENSG00000271697, ZFYVE26, ZFP36L1, ENSG00000258967, ENSG00000258531, ACTN1-DT, DCAF5, AL391262.1, AL133445.3, SUSD6, SLC10A1, ENSG00000274397, MED6, LOC124903342, RGS6, MIR7843, ENSG00000176043, PAPLN, AC005280.1, ACOT6,
PNMA1, MIDEAS, MIDEAS-AS1, LINC02274, ABCD4, LTBP2, PROX2, DLST, PGF, MLH3, TMED10, AL691403.2, AF111167.1, ENSG00000289340, TTLL5, ERG28, ENSG00000258876, IFT43, AC008050.1, AF111169.1, ANGEL1, AC007686.4, IRF2BPL, AC007686.3, LINC02289,
NOXRED1, AHSA1, VIPAS39, SNW1, SLIRP-OT1, ADCK1, CEP128, GTF2A1, GTF2A1-AS1, ENSG00000205579, STON2, AL357172.1, FLRT2, FLRT2-AS1, GALC, SPATA7, PTPN21, ZC3H14, FOXN3-AS1, PSMC1, TTC7B-AS2, ENSG00000287663, RNU7-30P, AL135818.3, FBLN5,
LGMN, CLMN, LINC02292, SYNE3, GLRX5, SNHG10, AL133467.2, TCL1B, TUNAR, C14orf132, BDKRB1, PAPOLA, ENSG00000260806, AL110504.1, AL160313.1, CYP46A1, EVL, MIR151B, DEGS2, SLC25A29, WARS1, WDR25, RN7SKP92, MEG3, ENSG00000274884,
LOC100128373, ENSG00000289049, CINP, TECPR2, ANKRD9, MIR4309, ENSG00000289862, RCOR1, TRAF3, ENSG00000289207, ENSG00000259717, ENSG00000270705, AL161669.3, EIF5, ENSG00000291313, RNU7-160P, AL049840.4, ZFYVE21, XRCC3, PPP1R13B, PPP1R13B-DT, MIR203B, KIF26A, ENSG00000258748, ENSG00000289840,
MIR4710, AL583722.4, ADSS1, AL583722.2, AL583810.1, CLBA1, CDCA4, LOC124903398, JAG2, BTBD6, TEX22, CRIP1, ENSG00000257341, SNRPN, MIR4715, LINC02346, ENSG00000286884, KLF13, AVEN, NOP10, NUTM1, ZNF770, LOC105370764, ENSG00000289289, CDIN1,
TMCO5A, SPRED1, TSLIG3B, RASGRP1, ENSG00000175779, LOC105370777, AC013652.2, SRP14, SRP14-DT, LOC105370787, AC021755.3, BMF, AC020658.3, DISP2, ENSG00000289148, BAHD1, AC013356.3, AC013356.2, CCDC32, RPUSD2, KNL1, GCHFR, C15orf62, INO80, OIP5,
NUSAP1, ITPKA, TYRO3, ENSG00000259838, LOC105370791, PLA2G4B, PLA2G4E-AS1, PLA2G4E, SNAP23, CDAN1, TMEM62, TGM5, SERINC4, MFAP1, WDR76, FRMD5, AC090519.2, CTDSPL2, ENSG00000259595, SORD, DUOXA1, SLC28A2-AS1, AC051619.11, ENSG00000235390, GATM,
AC025580.3, AFG2B, ENSG00000179362, BLOC1S6, ENSG00000260170, SQOR, SLC12A1, MYEF2, CTXN2, FBN1, FBN1-DT, SHC4, EID1, GALK2, COPS2, ENSG00000259467, SLC27A2, GABPB1, ENSG00000244879, GABPB1-IT1, TRPM7, LOC128092252, TIPE3, GLDN, AC020891.1,
TMOD2, AC026770.1, GNB5, ENSG00000259577, ATOSA, ENSG00000287500, RSL24D1, RAB27A, AC018926.2, DNAAF4, DNAAF4-CCPG1, NEDD4, RFX7, GCOM1, MYZAP, ALDH1A2, SLTM, RNA5SP397, AC107905.1, ENSG00000259675, VPS13C, ENSG00000259251, LOC107984784, AC007950.2, HERC1,
DAPK2-AS1, DAPK2, ZNF609, OAZ2, AC069368.2, ANKDD1A, SLC51B, CLPX, RNU5A-1, IGDCC4, AC011939.3, DENND4A, TIPIN, SNAPC5, MIR4512, ZWILCH, RPL4, SMASR, SMAD3-AS1, CLN6, ENSG00000260007, CORO2B, NOX5, AC027237.4, KIF23,
KIF23-AS1, RPLP1, CELF6, ENSG00000273025, TMEM202, ENSG00000271072, AC103874.1, NPTN, CD276, ENSG00000287543, ISLR, CCDC33-AS1, CYP11A1, ENSG00000261821, UBL7, UBL7-DT, ARID3B, CSK, MIR4513, ULK3, SCAMP2, COX5A, RPP25, PPCDC, ENSG00000260483,
PTPN9, ENSG00000260235, SNX33, ENSG00000187812, ENSG00000291009, UBE2Q2, LINGO1-AS2, TBC1D2B, SH2D7, CIB2, IDH3A, DNAJA4, DNAJA4-DT, SKIC8, AC090607.5, ENSG00000259642, AC015871.4, FDPSP9, ZFAND6, ENSG00000270919, MIR5572, RNU6-380P, ABHD17C, AC027808.2, ENSG00000277782,
MEX3B, EFL1, SAXO2, RPS17, ENSG00000278013, ENSG00000284803, AC022558.2, HOMER2, C15orf40, ENSG00000260608, ENSG00000288850, BTBD1, MIR4515, AC103876.1, HDGFL3, UBE2Q2P1, LINC00933, ENSG00000176700, ENSG00000291159, ENSG00000254779, LOC105370947, WDR73, AKAP13, AC021739.5, ENSG00000259416,
AGBL1-AS1, ISG20, MFGE8, FANCI, MIR9-3HG, WDR93, PEX11A, MESP2, AP3S2, ARPIN, ARPIN-AP3S2, ZNF710, NGRN, ENSG00000275674, ZNF774, LINC01585, BLM, CRTC3-AS1, LOC105370969, FURIN, HDDC3, UNC45A, VPS33B, VPS33B-DT, AC068831.6,
ENSG00000284946, ENSG00000289200, ENSG00000288872, MCTP2, NOP35P1, LINC02251, LOC124903587, LINC02351, ENSG00000259424, ENSG00000259621, LUNAR1, LYSMD4, AC015712.1, GCAWKR, AC015712.7, SELENOS, SNRPA1, SNRPA1-DT, ENSG00000289271, TARS3, POLR3K, SNRNP25, NPRL3, LUC7L, FAM234A,
MIR5587, ENSG00000261691, RAB40C, WFIKKN1, METTL26, MCRIP2, WDR90, ENSG00000228201, RHOT2, ENSG00000279255, ANTKMT, MIR662, MSLNL, C1QTNF8, UBE2I, AC120498.9, UNKL, UQCC4, CLCN7, TELO2, ENSG00000280062, IFT140, CRAMP1, NME3, MSRB1,
NDUFB10, RPS2, ENSG00000255198, ENSG00000255513, SNORA78, NHERF2, NTHL1, TSC2, PKD1-AS1, AC009065.5, TRAF7, SNORD60, SNHG19, ENSG00000281010, MLST8, PGP, DNASE1L2, AC009065.1, RNPS1, ENSG00000260778, PRSS27, SNORA3C, PRSS22, AC003965.2, FLYWCH1,
AC004233.3, ENSG00000289281, LOC100128770, RNU1-125P, AC108134.3, ZSCAN10, LOC124903629, ZNF213-AS1, ZNF213, ZNF200, TIGD7, ZNF75A, AC025283.2, MIR6126, TRAP1, LOC105371062, HMOX2, NMRAL1, MGRN1, ENSG00000261442, ROGDI, ENSG00000285952, GLYR1, ALG1, NAGPA,
AC018767.2, METTL22, ENSG00000140650, TMEM186, AC087190.2, AC027277.2, NUBP1, ENSG00000289073, CLEC16A, ENSG00000262703, ZC3H7A, AC010654.1, AC007216.2, SNX29, ENSG00000260488, MRTFB, MIR193BHG, MIR365A, LINC02130, PDXDC1, RPS15A, ENSG00000260430, TMC5, GDE1, KNOP1,
IQCK, LYRM1, DCUN1D3, ERI2, ENSG00000283421, CDR2, CDR2-DT, COG7, LOC124903667, GGA2, AC008870.2, NDUFAB1, PLK1, ENSG00000279756, RBBP6, ARHGAP17, ENSG00000260714, XPO6, SBK1, LOC124903670, NUPR1, TUFM, SH2B1, AC133550.3, ATP2A1,
ATP2A1-AS1, ENSG00000279106, MVP, CDIPT, CDIPTOSP, AC120114.2, SEZ6L2, ASPHD1, KCTD13, ENSG00000247735, HIRIP3, INO80E, PPP4C, TBX6, YPEL3, YPEL3-DT, GDPD3, CORO1A, ENSG00000261416, ZNF747, ZNF747-DT, ENSG00000261459, ENSG00000288983, PHKG2, RNF40,
CFAP119, CTF1, CTF2P, ORAI3, ENSG00000261487, VKORC1, ENSG00000255439, AC009088.2, ITGAM, AC026471.3, AC018558.1, ENSG00000269622, GPT2, DNAJA2, DNAJA2-DT, PHKB, ITFG1, LINC02192, LONP2, ENSG00000287469, C16orf78, ZNF423, LOC124900375, NKD1, ENSG00000205414,
CYLD-AS1, MIR3181, CYLD-AS2, LINC02128, SALL1, LOC105371256, AC137494.1, TOX3, AC007342.5, RPGRIP1L, FTO, ENSG00000280392, AC106742.1, IRX5, ENSG00000289307, MMP2, CAPNS2, AMFR, BBS2, MT2A, AC026461.3, MT1A, MT1G, NUP93, NUP93-DT,
ARL2BP, PLLP, CX3CL1, CIAPIN1, COQ9, KATNB1, AC092118.2, MIR6772, LOC388282, RNU6-20P, CSNK2A2, RN7SL645P, CFAP263, CNOT1, SLC38A7, GOT2, ENSG00000245768, ENSG00000260451, ENSG00000260658, CDH11, BEAN1-AS1, AC010542.2, ENSG00000260851, NAE1, ENSG00000288854,
ENSG00000280334, CBFB, E2F4, AC027682.6, AC027682.2, AC027682.3, GFOD2, TSNAXIP1, RANBP10, PSKH1, DPEP2NB, NFATC3, MIR6773, PLA2G15, SLC7A6, SLC7A6OS, PRMT7, RNU4-36P, AC126773.6, CDH1, TANGO6, UTP4, CHTF8, DERPC, VPS4A,
CYB5B, LOC100420066, AC026464.2, WWP2, EXOSC6, AARS1, DDX19B, DDX19A, DDX19A-DT, AC012184.1, ST3GAL2, ENSG00000279123, CALB2, ENSG00000261348, ZNF23, ENSG00000247324, MARVELD3, AC009097.2, AP1G1, HP, DHX38, TXNL4B, LINC01572, ZFHX3-AS1, AC004943.1,
PSMD7, PSMD7-DT, RNU6-237P, MLKL, FA2H, ENSG00000280152, TMEM231, AC025287.2, ADAT1, KARS1, ENSG00000166848, MON1B, WWOX, AC009145.3, LINC01229, MAFTRR, AC092130.1, ENSG00000260706, AC022166.2, LINC01227, ARLNC1, ATMIN, C16orf46, ENSG00000245059, PKD1L2,
GAN, ENSG00000289067, CMIP, MIR7854, HSD17B2, MPHOSPH6, ENSG00000261029, AC009063.3, NECAB2, HSDL1, DNAAF1, TAF1C, WFDC1, ATP2C2, MEAK7, COTL1, CRISPLD2, ENSG00000260340, KIAA0513, ENSG00000289551, MIR5093, AC092127.1, COX4I1, EMC8, FENDRR,
MTHFSD, FLJ30679, RNF166, CTU2, ENSG00000224888, CDT1, GALNS, TRAPPC2L, AC135782.3, CDH15, ZNF778, ZNF778-DT, RPL13, CDK10, LINC02166, VPS9D1-AS1, ZNF276, FANCA, URAHP, DOC2B, LIAT1, VPS53, GEMIN4, DBIL5P, GLOD4,
MRM3, TRARG1, YWHAE, PITPNA, RILP, WDR81, MIR22HG, RPA1, ENSG00000263050, MIR212, MIR132, ENSG00000279340, AC090617.2, ENSG00000278941, ENSG00000280242, AC006435.1, METTL16, CCDC92B, TRPV3, EMC6, TAX1BP3, HASPIN, NCBP3, CAMKK1, P2RX1
